Organism: Homo sapiens
Source: Probes & Drugs

Targets (13):
- EED (embryonic ectoderm development): biochemical pActivity 8.7; cellular pActivity 7.4
- EZH1 (enhancer of zeste 1 polycomb repressive complex 2 subunit): inhibitor; biochemical pActivity 6.63
- KCNH2 (potassium voltage-gated channel subfamily H member 2): biochemical pActivity 4.64
- AEBP2 (AE binding protein 2): cellular pActivity 8.4
- SUZ12 (SUZ12 polycomb repressive complex 2 subunit): cellular pActivity 8.4
- RBBP4 (RB binding protein 4, chromatin remodeling factor): cellular pActivity 8.4
- PTGS1 (prostaglandin-endoperoxide synthase 1): biochemical pActivity 4.66
- NR1I2 (nuclear receptor subfamily 1 group I member 2): biochemical pActivity 4.76
- PDE3A (phosphodiesterase 3A): biochemical pActivity 4.75
- EZH2 (enhancer of zeste 2 polycomb repressive complex 2 subunit): inhibitor; biochemical pActivity 7.96; cellular pActivity 7.42; drug target
- ABCB11 (ATP binding cassette subfamily B member 11): biochemical pActivity 4.72
- EHMT2 (euchromatic histone lysine methyltransferase 2): biochemical pActivity 8.18
- PDE4D (phosphodiesterase 4D): biochemical pActivity 4.67

Compound: tazemetostat
